secretion by lung epithelial cell involved in lung growth
Gallus gallus, Gene Ontology annotations

The controlled release of liquid by a lung epithelial cell that contributes to an increase in size of the lung as part of its development.

Identifier: GO:0061033
Parent terms: is a secretion by cell; part of lung growth
Aspect: biological process
Evidence codes: IEA electronic annotation

Genes annotated directly (1):
- FGF10 (fibroblast growth factor 10): involved in, IEA
